# A230005M16Rik

Organism: Mus musculus
Source: miEAA, NPInter mature

microRNAs (20):
- mmu-miR-6240
- mmu-miR-1193-3p
- mmu-miR-193a-3p
- mmu-miR-196a-5p
- mmu-miR-98-5p
- mmu-miR-1224-5p
- mmu-miR-196b-5p
- mmu-miR-185-5p
- mmu-miR-1961
- mmu-miR-326-3p
- mmu-miR-668-3p
- mmu-miR-3473a
- mmu-miR-882
- mmu-miR-6901-5p
- mmu-miR-615-3p
- mmu-miR-379-5p
- mmu-miR-219a-5p
- mmu-miR-7220-3p
- mmu-miR-378a-3p
- mmu-miR-6370
